Organism: Arabidopsis thaliana
Source: miEAA, miRBase Pubmed precursor

microRNAs (138):
- ath-MIR167b
- ath-MIR853
- ath-MIR164a
- ath-MIR157d
- ath-MIR171b
- ath-MIR399d
- ath-MIR395e
- ath-MIR159c
- ath-MIR771
- ath-MIR169n
- ath-MIR447a
- ath-MIR163
- ath-MIR166c
- ath-MIR408
- ath-MIR169a
- ath-MIR156b
- ath-MIR396b
- ath-MIR400
- ath-MIR833a
- ath-MIR172d
- ath-MIR838
- ath-MIR169h
- ath-MIR851
- ath-MIR169d
- ath-MIR826a
- ath-MIR169c
- ath-MIR159a
- ath-MIR830
- ath-MIR164c
- ath-MIR403
- ath-MIR836
- ath-MIR156g
- ath-MIR399a
- ath-MIR825
- ath-MIR156d
- ath-MIR172e
- ath-MIR395f
- ath-MIR398c
- ath-MIR166a
- ath-MIR169k
- ath-MIR399c
- ath-MIR398a
- ath-MIR169b
- ath-MIR837
- ath-MIR162a
- ath-MIR167a
- ath-MIR157a
- ath-MIR398b
- ath-MIR834
- ath-MIR173
- ath-MIR166g
- ath-MIR835
- ath-MIR160c
- ath-MIR165b
- ath-MIR391
- ath-MIR172c
- ath-MIR169j
- ath-MIR160a
- ath-MIR777
- ath-MIR395d
- ath-MIR829
- ath-MIR824
- ath-MIR845a
- ath-MIR447b
- ath-MIR166b
- ath-MIR169m
- ath-MIR166e
- ath-MIR166f
- ath-MIR823
- ath-MIR156h
- ath-MIR156e
- ath-MIR171c
- ath-MIR390b
- ath-MIR846
- ath-MIR169g
- ath-MIR319b
- ath-MIR156a
- ath-MIR159b
- ath-MIR849
- ath-MIR844
- ath-MIR848
- ath-MIR852
- ath-MIR158a
- ath-MIR168a
- ath-MIR841a
- ath-MIR157b
- ath-MIR167d
- ath-MIR842
- ath-MIR397b
- ath-MIR168b
- ath-MIR397a
- ath-MIR171a
- ath-MIR850
- ath-MIR172a
- ath-MIR472
- ath-MIR167c
- ath-MIR393a
- ath-MIR840
- ath-MIR822
- ath-MIR156f
- ath-MIR169l
- ath-MIR390a
- ath-MIR170
- ath-MIR169f
- ath-MIR393b
- ath-MIR402
- ath-MIR447c
- ath-MIR165a
- ath-MIR169e
- ath-MIR172b
- ath-MIR847
- ath-MIR399f
- ath-MIR396a
- ath-MIR166d
- ath-MIR157c
- ath-MIR395c
- ath-MIR158b
- ath-MIR164b
- ath-MIR839
- ath-MIR779
- ath-MIR399b
- ath-MIR775
- ath-MIR394a
- ath-MIR828
- ath-MIR827
- ath-MIR831
- ath-MIR319a
- ath-MIR395b
- ath-MIR832
- ath-MIR156c
- ath-MIR169i
- ath-MIR395a
- ath-MIR160b
- ath-MIR319c
- ath-MIR843
- ath-MIR162b
- ath-MIR161
- ath-MIR394b

microRNA set: 17182867
